mir675
Homo sapiens, Harmonizome dataset GeneRIF Biological Term Annotations

microRNA 675. microRNAs (miRNAs) are short (20-24 nt) non-coding RNAs that are involved in post-transcriptional regulation of gene expression in multicellular organisms by affecting both the stability and translation of mRNAs. miRNAs are transcribed by RNA polymerase II as part of capped and polyadenylated primary transcripts (pri-miRNAs) that can be either protein-coding or non-coding. The primary transcript is cleaved by the Drosha ribonuclease III enzyme to produce an approximately 70-nt stem-loop precursor miRNA (pre-miRNA), which is further cleaved by the cytoplasmic Dicer ribonuclease to generate the mature miRNA and antisense miRNA star (miRNA*) products. The mature miRNA is incorporated into a RNA-induced silencing complex (RISC), which recognizes target mRNAs through imperfect base pairing with the miRNA and most commonly results in translational inhibition or destabilization of the target mRNA. The RefSeq represents the predicted microRNA stem-loop. [provided by RefSeq, Sep 2009] (NCBI Entrez Gene Database, 100033819)

Set type: biological term
Association: gene-biological term associations from literature-supported statements describing functions of genes
Measurement: association by literature curation

Genes (11):
- AKT1 (AKT serine/threonine kinase 1)
- RB1 (RB transcriptional corepressor 1)
- GSK3B (glycogen synthase kinase 3 beta)
- H19 (H19 imprinted maternally expressed transcript)
- CDH11 (cadherin 11)
- COL2A1 (collagen type II alpha 1 chain)
- MITF (melanocyte inducing transcription factor)
- CDC25A (cell division cycle 25A)
- NOMO1 (NODAL modulator 1)
- MIR675 (microRNA 675)
- RUNX1 (RUNX family transcription factor 1)
